# PMC8548314-41419 2021 4304 MOESM8 ESM.xls-up Cancer Vs PreC-Unnamed 8

Organism: Homo sapiens
Source: Enrichr library Rummagene signatures
Set type: gene sets mined from supplementary tables of open-access papers
Resource: https://rummagene.com/

Labelled up (743):
ABCB5, ABCC3, ABCD2, ABHD4, ADA, ADAM28, ADAM8, ADAMTSL1, ADAP2, ADAT1, ADGRF1, ADORA3, AFMID, AHCY, AHR, AIFM2, AKR1B10, AKR1B15, ALAD, ALDH1B1, ALDOA, ALG3, ANKH, ANKRD22, ANKRD44,
AOAH, AOPEP, AP1G2, APLP2, APOBEC3B, APOBEC3D, APOBEC3F, APOBEC3G, APOBEC3H, ARHGAP11A, ARHGAP31, ARL4C, ARL6IP4, ARL8A, ASAH2, ASPH, ATF6B, ATG16L1, ATG9B, ATMIN, ATP2A2, ATP6V0D2, ATP6V1A, ATXN7, AUNIP,
B3GALNT2, B3GNT3, BACE2, BBX, BCAR3, BCL2L1, BCL2L11, BCL2L14, BCR, BDKRB1, BIRC3, BIRC5, BIRC6, BLNK, BMAL2, BMP7, BST2, BTG2, BTLA, BUB1, BUB1B, C3, C4A, C4B, C4B_2,
CALB1, CALHM6, CALM3, CALR, CAMK2D, CASK, CBFB, CBR3, CCDC134, CCL18, CCL19, CCL2, CCL3, CCL3L1, CCL3L3, CCL8, CCNA2, CCNB1, CCNB2, CCNJL, CCR1, CCR2, CCT3, CD14, CD151,
CD2, CD200R1, CD200R1L, CD27, CD28, CD38, CD3G, CD48, CD68, CD7, CD74, CD79A, CD79B, CD80, CD82, CD86, CD8B, CD8B2, CD96, CDC25C, CDC42SE2, CDC45, CDC6, CDCA2, CDCA3,
CDCA4, CDCP1, CDK1, CDKN3, CENPM, CENPU, CEP350, CEP55, CERS6, CFB, CHEK1, CHIT1, CHRM4, CHRNA1, CHST15, CKAP4, CLDN1, CLEC11A, CLN6, CLNK, CMKLR1, CMTM7, CNDP2, COPG1, CORO1B,
CR2, CRABP2, CRTAM, CSF1R, CSF2, CSF2RA, CSH1, CSH2, CSHL1, CSTB, CSTF3, CTHRC1, CTLA4, CTNS, CTSB, CTSE, CXCL10, CXCL11, CXCL13, CXCL14, CXCL9, CYP27B1, CYP2C18, CYP2C19, CYP2C9,
DAB2, DAP, DAPP1, DBNL, DCLK1, DENND2D, DEPDC1B, DERL3, DESI1, DGKA, DGKZ, DIS3L, DISC1, DKK4, DLG3, DLGAP5, DNAH14, DNAJC3, DNAJC5B, DNASE2, DNMT1, DPAGT1, DPEP1, DPP4, DPP6,
DUSP10, DUSP4, DUSP5, DYRK1A, DYSF, EBI3, ECE1, ECE2, EDN2, EED, EGFR, EGLN3, EHBP1, EHD4, EIF2B3, EIF4ENIF1, ELAC2, ELK4, EMB, EMC9, ENTPD1, ENTR1, EP300, EPHX1, EPSTI1,
ERC1, ERO1A, ESR2, ESYT1, ETFB, ETNK1, ETV6, EXOC3L2, F13A1, FAF2, FAM20A, FAM20B, FAM20C, FAM78A, FARSA, FBXO32, FGFBP1, FGG, FGL2, FICD, FKBP11, FKBP4, FNBP1, FNDC3A, FOXN2,
FPR2, FPR3, FUCA1, GABPB1, GABRB2, GADD45B, GALM, GAPDH, GBA1, GBP5, GCM1, GDF15, GFRA3, GFUS, GGA1, GH1, GH2, GJB6, GMPPA, GNA15, GNAI2, GNL3L, GNPDA1, GNS, GPI,
GPNMB, GPR141, GPR174, GPR18, GPR183, GPR19, GPT2, GRAMD1A, GRB10, GRK3, GZMK, H1-3, H1-4, H2AC4, H2AC7, H2AC8, H2BC13, H2BC18, H2BC5, H3C13, H3C14, H3C15, HAMP, HERC2, HES1,
HES6, HHIPL2, HIF1A, HLA-DOB, HM13, HOOK3, HPCAL1, HPSE, HS3ST2, HSD3B1, HSD3B2, HSPA1B, HTRA4, ICOS, IDH1, IDH2, IDO1, IER3, IFITM1, IFITM3, IFNG, IGFBP3, IGSF6, IKBKB, IKBKE,
IKZF1, IL10, IL1B, IL1RAP, IL21, IL22RA2, INPP4A, INSM1, INSM2, INSYN2A, INTS15, IQGAP2, IRAK1, IREB2, IRF1, IRF2, IRX3, ITGA3, ITGB7, ITM2C, KARS1, KCNMB1, KCNN4, KCTD13, KCTD14,
KDELR2, KDM7A, KIAA1217, KIF11, KIF26B, KIF2C, KLHL2, KLHL6, KLK15, KNL1, KPNA2, KRT16, LAG3, LAMP2, LAMP5, LCK, LCN2, LDHA, LEMD1, LGALS2, LGALS9, LGALS9B, LGALS9C, LGMN, LHX6,
LILRA1, LILRA2, LILRA3, LILRA4, LILRA6, LILRB1, LILRB2, LILRB5, LIMS1, LMAN1, LMLN, LPAR2, LRP8, LRRC39, LRRC59, LRRFIP1, LSM12, LTB, LTBP4, LY6E, LY9, LYN, LYRM7, MACROH2A1, MAD2L1,
MAGED1, MAGT1, MAMLD1, MAMSTR, MAN1C1, MAP2K3, MAPK13, MARCKSL1, MAST4, MCCC2, MCM10, MCRIP2, MECP2, MED27, METRNL, METTL1, MGAT4A, MGLL, MILR1, MLEC, MMP12, MMP15, MND1, MOB1A, MPZL1,
MR1, MS4A1, MUTYH, MX1, MX2, MYO1E, MYO7A, MZB1, NABP1, NADK, NAGA, NAIP, NCAPG, NCBP2, NCBP2L, NCEH1, NDRG3, NDUFV1, NEK2, NEU1, NFIC, NFKBIE, NINJ1, NINJ2, NKIRAS2,
NME1, NOLC1, NOP9, NPL, NQO1, NR1I3, NRAS, NRIP3, NRP2, NUDT3, NUF2, NUMB, NUP62, NUSAP1, OAS2, OAS3, OGDH, OIP5, OR52I1, OR52I2, ORAI3, ORM1, ORM2, OS9, OSBPL3,
OTULIN, P2RY2, P3H1, P4HB, PABIR2, PAICS, PAK1, PARM1, PARP1, PATL1, PBK, PCCB, PCGF3, PCLAF, PCP4, PDE9A, PDZD8, PDZK1IP1, PIF1, PIGA, PIGT, PIK3IP1, PIM3, PIMREG, PIP4K2C,
PKIB, PLA2G7, PLAU, PLD4, PLEK, PLEK2, PLEKHB2, PLXNC1, PMAIP1, PMEPA1, PMFBP1, PMM2, POLDIP3, PPFIA1, PPP1CA, PPP1R12B, PPP1R1B, PPP3R1, PPP4C, PRC1, PRCC, PRCP, PRG2, PRKAB1, PRKACA,
PRKCB, PROM2, PRPF40B, PRR14L, PRRC1, PRRC2C, PRRG1, PSAP, PSAT1, PTPDC1, PTPN18, PTPRO, PWP2, RAB20, RAB33A, RAB42, RAD51, RAD51AP1, RAD51B, RAI1, RANGAP1, RASL10A, RASL11A, RBBP5, RBL2,
RCC1, RDM1, RHOD, RHOH, RHOV, RNASE6, RNASE9, RNF123, RNF19B, RNF207, RNF216, RNF24, RPL28, RPP40, RRBP1, RRM2, RRP9, RUNDC3A, RUNX1, RUNX2, RYK, S100A16, S100B, SACK1D, SAP25,
SASH3, SCAMP3, SCARA3, SCNN1G, SCTR, SDS, SEC24A, SELE, SELL, SEMA4B, SEPTIN6, SERPINA5, SESN2, SEZ6L2, SF1, SFN, SFXN1, SGO1, SGPL1, SGPP2, SH2D1A, SH2D2A, SH2D3C, SH3KBP1, SHCBP1,
SIGLEC10, SIGLEC11, SIGLEC16, SIRPB1, SIRPG, SIRT2, SKA3, SKP1, SLAMF6, SLAMF7, SLC16A1, SLC23A2, SLC29A1, SLC2A1, SLC2A14, SLC2A3, SLC2A5, SLC30A1, SLC37A2, SLC39A11, SLC39A14, SLC41A2, SLC43A3, SLC46A1, SLC50A1,
SLC6A14, SLC6A9, SMOX, SNAI3, SND1, SNX20, SNX9, SOD2, SP110, SPC25, SPDEF, SPINT1, SPOPL, SPP1, SPTBN4, SRD5A1, SRD5A3, SRM, SRPRB, SRRT, SSTR2, STAT1, STEAP1, STEAP1B, STEAP2,
STIL, STRIP2, SULT1C2, SYCE2, TACC3, TAF10, TAGAP, TANK, TAPBP, TBC1D22A, TBX1, TCF15, TCN2, TEX35, TFRC, TIGIT, TIMP1, TLK1, TM4SF19, TMBIM6, TMC6, TMCC1, TMEM106B, TMEM156, TMEM165,
TMEM171, TMEM176B, TMEM37, TMEM51, TMEM87B, TMPO, TMPRSS4, TMUB2, TNFAIP8, TNFRSF10A, TNFRSF10B, TNFRSF10C, TNFRSF10D, TNFRSF18, TNFSF13B, TNFSF14, TOM1, TOP2A, TP53INP1, TPD52L2, TPX2, TRAF2, TRAF3, TRIM14, TRMT1,
TSC1, TSPAN14, TXNDC5, TYMS, UBALD2, UBD, UBE2C, UBE2D1, UBE2T, UBR4, UBTF, UCK2, UHMK1, USP20, USP47, UTS2, VAC14, VANGL1, VCAM1, VCP, VEGFA, VPS53, WAPL, WDR1, WIPF3,
WSB1, XRN1, YBX1, YIPF3, ZAN, ZC3H4, ZCCHC3, ZDHHC23, ZEB2, ZFX, ZMAT3, ZNF212, ZNF219, ZNF236, ZNF428, ZNF710, ZNF771, ZWINT

Study: PMC8548314
